Organism: Homo sapiens
Source: Gene Ontology annotations
Aspect: molecular function
Evidence codes: IDA direct assay; IEA electronic annotation

Genes annotated directly (3):
- LRRC8A (leucine rich repeat containing 8 VRAC subunit A): enables, IDA PMID:33171122; IEA
- SLC19A1 (solute carrier family 19 member 1): enables, IDA PMID:31126740; IDA PMID:31511694
- SLC46A2 (solute carrier family 46 member 2): enables, IDA PMID:34235268

GO term: cyclic-GMP-AMP transmembrane transporter activity
Enables the transfer of cyclic-GMP-AMP from one side of a membrane to the other.
Identifier: GO:0140360
Parent terms: is a adenine nucleotide transmembrane transporter activity; is a guanine nucleotide transmembrane transporter activity; is a purine ribonucleotide transmembrane transporter activity
